# membrane organization

Organism: Schizosaccharomyces pombe
Source: Gene Ontology annotations
Aspect: biological process
Evidence codes: IBA biological aspect of ancestor; IC inferred by curator; IEA electronic annotation

A process which results in the assembly, arrangement of constituent parts, or disassembly of a membrane. A membrane is a double layer of lipid molecules that encloses all cells, and, in eukaryotes, many organelles; may be a single or double lipid bilayer; also includes associated proteins.

Genes annotated directly (1):
- npc2 (phosphatidylglycerol/phosphatidylinositol transfer protein): involved in, IC

Genes annotated directly: involved in, IBA (4):
shd1, sar1, bzz1, tts1

Genes annotated directly: involved in, IEA (4):
msp1, syb1, tcb1, tcb2

Further genes annotated to more specific terms (230):
apq12, ase1, atg15, atg2, atg44, atg9, bcs1, bet1, bos1, bqt4, brr6, cam2, cmp7, cox18, crd1, csr101, csr102, csr103, cut6, did2, did4, dnf1, dnf2, dnm1, duc1,
efr3, eis1, elo2, emc1, emc10, emc3, emc4, emc5, emc6, emc7, emr1, end4, ent1, ept1, fas2, fhn1, fin1, fis1, fsv1, fzo1, gep4, get1, get2, get3, get4,
glo3, gos1, gpp74, hob1, hob3, hsp9, hva22, ice2, ima1, imp1, ist2, ivn1, lem2, les1, lnp1, ltc1, ltc2, man1, mba1, mdm10, mdm12, mdm34, mdm35, mdv1, meu14,
mgr2, mib1, mic10, mic19, mic26, mic60, mim1, mim2, mmc1, mmm1, msy1, msy2, mtx1, mtx2, mug27, mug56, mug89, ned1, nem1, nem2, neo1, npg1, oca3, osh2, osh3,
osh41, osh42, osh6, oss1, oxa101, oxa102, pat10, pdr16, pep12, pep7, pgs1, phb1, pik3, pim1, pls1, pob1, ppk14, ppk22, pps1, psy1, ptp4, rft1, rga10, rtn1, sam50,
sbh1, scs2, scs22, sdh3, sec13, sec16, sec2, sec20, sec22, sec2302, sec231, sec24, sec31, sec61, sec6102, sec8, sec9, sed5, sey1, sfb3, sft1, sgt2, she9, shr3, skp1,
sle1, snd2, snd301, snd302, spn2, spn5, spn6, spn7, spo13, spo14, spo20, spo3, spo5, spo7, SPOM_SPAC4F10.16C, SPOM_SPAC4H3.01, SPOM_SPAPB1A10.07C, SPOM_SPBC16G5.07C, SPOM_SPBC2G5.01, SPOM_SPBC3E7.11C, SPOM_SPBC887.12, SPOM_SPBP4H10.12, SPOM_SPCC61.04C, SPOM_SPCC622.14, sss1,
svf1, svf2, tam41, tcb3, tco1, tht1, tim10, tim13, tim17, tim21, tim22, tim23, tim50, tim54, tim8, tim9, tlc4, tlg1, tlg2, tom20, tom22, tom40, tom5, tom6, tom7,
tom70, trs120, ufe1, ugo1, ups1, ups2, use1, uso1, vid27, vps1, vps1301, vps1302, vps17, vps20, vps24, vps3, vps32, vps4, vps41, vps5, vps60, vps8, vsl1, vti1, yap18,
ykt6, yop1, ypt2, ypt3, ypt5

Identifier: GO:0061024
Synonyms: cellular membrane organisation; cellular membrane organization; membrane organisation
Parent terms: is a cellular component organization
Child terms with annotated genes: vesicle budding from membrane (14); nuclear envelope organization (32); mitochondrial membrane organization (53); plasma membrane organization (20); membrane addition at site of cytokinesis (2); membrane invagination (1); membrane disassembly (3); protein insertion into membrane (47); membrane fusion (31); spore membrane bending pathway (5); membrane assembly (35); nuclear membrane organization (28); membrane fission (5); endoplasmic reticulum membrane organization (12); regulation of membrane lipid distribution (16); membrane bending (2); mitotic nuclear membrane biogenesis (5); intermembrane lipid transfer (30)
